Organism: Homo sapiens
Source: miEAA, miRPathDB Reactome mature

microRNAs (2):
hsa-miR-7160-3p, hsa-miR-662

microRNA set: Bile acid and bile salt metabolism
